# metanephric mesenchymal cell differentiation

Organism: Homo sapiens
Source: Gene Ontology annotations
Aspect: biological process
Evidence codes: IEA electronic annotation; ISS sequence or structural similarity; NAS non-traceable author statement

The process in which relatively unspecialized cells acquire specialized structural and/or functional features that characterize the mesenchymal cells of the metanephros as it progresses from its formation to the mature state.

Genes annotated directly (5):
- OSR1 (odd-skipped related transcription factor 1): involved in, ISS; IEA
- PAX2 (paired box 2): involved in, ISS
- STAT1 (signal transducer and activator of transcription 1): involved in, ISS
- TCF21 (transcription factor 21): involved in, ISS; IEA
- WNT4 (Wnt family member 4): involved in, NAS PMID:16368682

Identifier: GO:0072162
Parent terms: is a mesenchymal cell differentiation involved in kidney development; part of metanephric mesenchyme development
